Set: pyrimidine nucleoside triphosphate biosynthetic process
Species: Homo sapiens
Database: Harmonizome dataset GO Biological Process Annotations 2015
Description: The chemical reactions and pathways resulting in the formation of pyrimidine nucleoside triphosphate, a compound consisting of a pyrimidine base linked to a ribose or deoxyribose sugar esterified with triphosphate on the sugar. (Gene Ontology, GO_0009148)
Link: http://amigo.geneontology.org/amigo/term/GO:0009148
Set type: biological process

Genes (19):
CAD CMPK2 CTPS1 CTPS2 DTYMK NME1 NME3 NME4 NME5 NME6 NME7 NME8 NME9 RP2 TBPL1 TYMS UCK1 UCK2 UCKL1
